Disease: retinitis pigmentosa 37
Species: Drosophila melanogaster
Database: Alliance of Genome Resources disease annotations
Description: A retinitis pigmentosa that has material basis in mutation in the NR2E3 gene on chromosome 15q23.
Identifier: DOID:0110399
Synonyms: RP37
Parent terms: is a autosomal dominant disease; is a autosomal recessive disease; is a retinitis pigmentosa
Evidence codes: IEA electronic annotation

Associated genes (1):
- Hr51 (Hormone receptor 51): implicated via orthology, IEA based on NR2E3 (Hsa)
